Organism: Homo sapiens
Source: Harmonizome dataset GO Molecular Function Annotations 2015
Set type: molecular function

Genes (14):
- FUT2 (fucosyltransferase 2 (H blood group))
- FUT4 (fucosyltransferase 4)
- FUT6 (fucosyltransferase 6)
- POFUT3 (protein O-fucosyltransferase 3)
- FUT9 (fucosyltransferase 9)
- CLASP2 (cytoplasmic linker associated protein 2)
- POFUT4 (protein O-fucosyltransferase 4)
- POFUT1 (protein O-fucosyltransferase 1)
- FUT7 (fucosyltransferase 7)
- FUT3 (fucosyltransferase 3 (Lewis blood group))
- FUT1 (fucosyltransferase 1 (H blood group))
- FUT5 (fucosyltransferase 5)
- POFUT2 (protein O-fucosyltransferase 2)
- FUT8 (fucosyltransferase 8)

Set: fucosyltransferase activity
Catalysis of the transfer of a fucosyl group to an acceptor molecule, typically another carbohydrate or a lipid. (Gene Ontology, GO_0008417)
Link: http://amigo.geneontology.org/amigo/term/GO:0008417
